# regulation of cyclin-dependent protein serine/threonine kinase activity

Organism: Caenorhabditis elegans
Source: Gene Ontology annotations
Aspect: biological process
Evidence codes: ISS sequence or structural similarity

Any process that modulates the frequency, rate or extent of cyclin-dependent protein serine/threonine kinase activity.

Genes annotated directly (2):
- cdkr-3 (CDK5RAP3 protein homolog): involved in, ISS
- F25B5.5 (CDK5RAP1-like protein): involved in, ISS

Identifier: GO:0000079
Synonyms: regulation of CDK activity
Parent terms: is a regulation of protein serine/threonine kinase activity
